# SRPK1

Organism: Homo sapiens
Source: Harmonizome dataset PhosphoSitePlus Substrates of Kinases
Set type: kinase
Association: substrate-kinase associations from low-throughput or high-throughput phosphoproteomics data
Measurement: association by data aggregation

SRSF protein kinase 1. This gene encodes a serine/arginine protein kinase specific for the SR (serine/arginine-rich domain) family of splicing factors. The protein localizes to the nucleus and the cytoplasm. It is thought to play a role in regulation of both constitutive and alternative splicing by regulating intracellular localization of splicing factors. Alternative splicing of this gene results in multiple transcript variants. Additional alternatively spliced transcript variants have been described for this gene, but their full length nature have not been determined.[provided by RefSeq, Jul 2010] (NCBI Entrez Gene Database, 6732)

Genes (4):
RBM4 RBM8A SRPK1 SRSF1

Link: http://www.ncbi.nlm.nih.gov/gene/6732
